GO term: tRNA (uracil(54)-C5)-methyltransferase activity, S-adenosyl methionine-dependent
Species: Saccharomyces cerevisiae S288C
Database: Gene Ontology annotations
Description: Catalysis of the reaction: S-adenosyl-L-methionine + uridine54 in tRNA = 5-methyluridine54 in tRNA + H+ + S-adenosyl-L-homocysteine.
Identifier: GO:0030697
Synonyms: S-adenosyl methionine-dependent tRNA (m5U54) methyltransferase activity; S-adenosylmethionine-dependent tRNA (m5U54) methyltransferase activity; tRNA (uracil(54)-C(5))-methyltransferase activity, S-adenosyl methionine-dependent
Parent terms: is a S-adenosylmethionine-dependent methyltransferase activity; is a tRNA (uridine) methyltransferase activity
Aspect: molecular function
Evidence codes: IDA direct assay; IEA electronic annotation; IMP mutant phenotype

Genes annotated directly (1):
- TRM2 (tRNA (uracil(54)-C(5))-methyltransferase): enables, IDA PMID:10864043; IMP PMID:10864043; IEA
